GO term: decidualization
Species: Homo sapiens
Database: Gene Ontology annotations
Description: The cellular and vascular changes occurring in the endometrium of the pregnant uterus just after the onset of blastocyst implantation. This process involves the proliferation and differentiation of the fibroblast-like endometrial stromal cells into large, polyploid decidual cells that eventually form the maternal component of the placenta.
Identifier: GO:0046697
Synonyms: decidual cell reaction
Parent terms: is a developmental process involved in reproduction; is a tissue development; is a animal gross anatomical part developmental process; part of maternal placenta development
Aspect: biological process
Evidence codes: IDA direct assay; IEA electronic annotation; IEP expression pattern; IMP mutant phenotype; ISS sequence or structural similarity; TAS traceable author statement

Genes annotated directly (11):
- TPPP3 (tubulin polymerization promoting protein family member 3): involved in, IMP PMID:30667362
- PARP2 (poly(ADP-ribose) polymerase 2): involved in, ISS; IEA
- DCAF13 (DDB1 and CUL4 associated factor 13): involved in, IDA PMID:35932979; IEA
- VDR (vitamin D receptor): involved in, IEP PMID:16720713
- TCF23 (transcription factor 23): acts upstream of or within, IMP PMID:24571987
- GHSR (growth hormone secretagogue receptor): involved in, IDA PMID:17494105
- GHRL (ghrelin and obestatin prepropeptide): involved in, IDA PMID:17494105
- PPARD (peroxisome proliferator activated receptor delta): involved in, TAS PMID:11551955; IEA
- PARP1 (poly(ADP-ribose) polymerase 1): involved in, ISS
- PTN (pleiotrophin): involved in, ISS; IEA
- SPP1 (secreted phosphoprotein 1): involved in, TAS PMID:16720713

Genes annotated directly: involved in, IEA (5):
BSG, NDP, NDRG3, STC1, STC2
